Organism: Homo sapiens
Source: MSigDB 2026.2.Hs, GO biological process

Members (7):
CD300LF, IL13, IL13RA1, IL13RA2, IL4R, JAK1, STAT6

Gene set: GOBP_INTERLEUKIN_13_MEDIATED_SIGNALING_PATHWAY
interleukin-13-mediated signaling pathway
Exact source: GO:0035772
